hand, foot and mouth disease
Caenorhabditis elegans, Alliance of Genome Resources disease annotations

A viral infectious disease that results in infection located in skin, has material basis in Enterovirus A (Enterovirus alphacoxsackie), which are transmitted by contaminated fomites, and transmitted by contact with nose and throat secretions, saliva, blister fluid and stool of infected persons. The infection has symptom fever, has symptom poor appetite, has symptom malaise, has symptom sore throat, has symptom painful sores in the mouth, and has symptom skin rash on the palms of the hands and soles of the feet.

Identifier: DOID:10881
Synonyms: Hand, Foot, Mouth Disease; HFMD; vesicular stomatitis and exanthem
Parent terms: is a Coxsackievirus Infections; is a viral infectious disease
Evidence codes: IEA electronic annotation

Associated genes (13):
- act-1 (Actin-1): marker via orthology, IEA based on ACTB (Hsa)
- act-2 (Actin-2): marker via orthology, IEA based on ACTB (Hsa)
- act-4 (Actin;Actin-4): marker via orthology, IEA based on ACTB (Hsa)
- asp-1 (Aspartic protease 1): implicated via orthology, IEA based on REN (Hsa)
- asp-12 (Peptidase A1 domain-containing protein): implicated via orthology, IEA based on REN (Hsa)
- asp-15 (Peptidase A1 domain-containing protein): implicated via orthology, IEA based on REN (Hsa)
- asp-16 (Peptidase A1 domain-containing protein): implicated via orthology, IEA based on REN (Hsa)
- asp-17 (Aspartic protease 17): implicated via orthology, IEA based on REN (Hsa)
- asp-18 (Peptidase A1 domain-containing protein): implicated via orthology, IEA based on REN (Hsa)
- asp-3 (Aspartic protease 3): implicated via orthology, IEA based on REN (Hsa)
- asp-4 (Aspartic protease 4): implicated via orthology, IEA based on REN (Hsa)
- asp-5 (Peptidase A1 domain-containing protein): implicated via orthology, IEA based on REN (Hsa)
- asp-7 (Peptidase A1 domain-containing protein): implicated via orthology, IEA based on REN (Hsa)
